Organism: Caenorhabditis elegans
Source: TransmiR v3, ChIP-seq

Level 1: binding at a predicted promoter (16):
cel-mir-1824, cel-mir-1830, cel-mir-2216, cel-mir-2221, cel-mir-230, cel-mir-239a, cel-mir-243, cel-mir-246, cel-mir-249, cel-mir-354, cel-mir-356a, cel-mir-52, cel-mir-5549, cel-mir-60, cel-mir-73, cel-mir-74

Level 2: binding at a promoter supported by high-throughput data (8):
cel-mir-54, cel-mir-56, cel-mir-55, cel-mir-65, cel-mir-229, cel-mir-2215, cel-mir-66, cel-mir-64

Transcription factor: jun-1 (BZIP domain-containing protein;Transcription factor jun-1)
